Relations of Homo sapiens RPL7A in MSigDB transcription factor motif sets, through Pathway Commons

RPL7A has its expression controlled by FOXF2.